STAT2 (signal transducer and activator of transcription 2)
Homo sapiens, ChEA3 tissue library, skin

Content: genes co-expressed with the factor in samples of this tissue

Co-expressed genes (300):
IFITM2, SEC22B, CNP, FNIP1, RP11-288E14.2, FTLP3, LYL1, RAP2B, ORAI3, CTTN, TAPBP, RPS16P9, PRXL2C, DPYSL2, LILRA2, EEF1GP1, CHP1, EEF1A1P8, EEF1A1P28, FKBP1C, FTLP2, FAM114A1, TTC39C, SAR1A, EEF1A1P14,
AC018738.2, RP11-553P9.1, FKBP9, PHKG1, SRP14, LUM, RP11-439L8.2, FTL, ARID5B, RP4-725G10.3, EEF1A1P2, SDCBP, PTEN, MGST3, IFITM3, BICC1, RP11-9D8.1, SLAMF6, RPL7P47, CAGE1, FTLP5, CTD-2063L20.1, MARCKS, DHRS3, TMEM263,
RP1-72A23.3, CTC-543D15.1, VAMP5, ZDHHC8BP, RUNX1T1, ARSG, EEF1A1P36, PIP4K2A, STRN3, ACTG1P11, ACTG1P2, CYP3A43, RPL3P3, CD63, EEF1A1P38, ANXA2P3, RP11-64K7.1, TMSB4XP4, RPL21P7, IAH1, RP11-229P13.2, CSNK1A1, RP11-466F5.6, APOL2, EEF1A1P22,
FAP, BDH2, RP11-111F16.2, RPL3P1, ANKRD10, SPCS2P4, SH3BGRL, PKIG, MARCKSL1P2, TMEM35B, LRTM1, NR1I3, MRPS36P1, NPM1P33, EEF1A1P25, RP11-490K7.1, SEC31A, RPL15P2, RNASEK-C17orf49, BNIP3L, SGCE, EXOC3L2, RP11-169K16.8, RPL15P18, MTND4P30,
RP11-566K19.12, EEF1A1P34, SMPD4P1, FAM171B, EEF1A1P29, RPL3P5, TLK1, CLEC4C, CIROZ, RP11-234B24.6, RBMS3, RPS3AP49, RP11-175P19.2, FYCO1, CTC-260F20.3, RP11-69L16.5, RPL3P7, ANXA2P1, SCN11A, REV3L, RPSAP53, IAPP, SIGLEC8, RP11-134K1.2, PDXDC2P,
EEF1A1P9, CFAP97D1, EEF1A1P19, C6orf62, ENPP2, RPL3P8, RP11-389O22.4, SLC48A1, ARL6IP5, PARP9, GAPDHP72, PPP1CB, RP11-778D9.4, NDUFV2P1, RPL3P12, NBPF17P, SIGLEC11, RP11-247I13.3, POLN, HSPB3, AC079834.1, ACOXL, RP11-85G20.2, MKRN9P, RP11-153I24.5,
ARMC9, RP11-267J23.1, EEF1A1P30, PSG10P, BOLL, RP11-114H7.1, DCN, SKP1, AC006386.1, AC012005.1, RP11-100N21.1, RPL7P6, GAPDHP71, EEF1A1P33, OTUD6A, RPS27L, CASP1, ANXA2P2, UNGP1, RPL21P129, AC063976.7, DMBT1L1, ARHGAP1, TBL1XR1, RP11-208P4.1,
GAPDHP69, PXK, SELENBP1, RP11-362F19.2, SLC30A2, GAPDHP74, WASHC3, LY96, RP11-353H3.1, CNBD2, AC110926.4, IYD, Z97634.3, C1orf198, CSTL1, HSP90AA6P, GAPDHP38, DCUN1D4, PHACTR2, MINAR2, CAPZA1, RPL15P20, MYT1L, GAPDHP70, GAPDHP64,
DNAJC22, CRTAM, WASHC2EP, PDCD6IPP2, AC007325.1, ADRA1A, SVBP, TBX15, RPL7P8, ZNF385C, CCDC158, STOM, CBX6, MPV17, IGDCC4, RPL21P127, CRISPLD2, RPL3P9, CYP8B1, RP11-74M13.4, RP11-977G19.10, SEMA5A, C1orf167, SLC25A5P1, RPL7P59,
RPS6P20, RP11-113A11.1, RP11-903H12.5, PHYH, ANXA5, SELENOM, AQP6, FKBP7, ATP6V0D2, EIF5AP2, RP11-49K24.6, MTCO3P21, BCL2L15, CTD-2542C24.2, RP11-302I18.1, TMEM191C, AC067945.3, SLA2, PINLYP, TLR10, RPL7P33, GAPDHP21, RNASE4, CTD-2158P22.1, S1PR2,
SVOP, SLC22A11, URGCP-MRPS24, LEPROT, RND3, SHH, RSPH10B2, OSR2, MEIS1, CAMK2D, COX7A1, TWSG1, EEF1A1P26, P2RX4, GP2, SH2D6, RP11-26H16.1, BEX3, NLRP8, IARS2P1, MDS2, RP11-407P2.1, RPS18P13, CNEP1R1, GAPDHP65,
TBC1D24, RWDD2B, MORF4L1, OTOA, SLC23A3, AC016582.2, PDGFRA, DOCK8-AS1, TMEM98, APOA2, TVP23A, RP11-804M7.1, NPM1P34, ATP1B4, RP11-809N15.3, WIPI1, DENND10, RP13-130D24.1, TSPYL1, SLC16A4, KCNK3, DTX3L, AC010886.2, IL40, AC016712.1
